Organism: Mus musculus
Source: singleCellBase
Tissue: Prostate

Markers, PMID 32807988 (4):
- Col1a1 (collagen, type I, alpha 1)
- Col1a2 (collagen, type I, alpha 2)
- Col3a1 (collagen, type III, alpha 1)
- Mmp2 (matrix metallopeptidase 2)

Cell type: Stromal cells, Prostate
Papers: Single-cell transcriptomics identifies a distinct luminal progenitor cell type in distal prostate invagination tips
